Organism: Sus scrofa
Source: Gene Ontology annotations
Aspect: molecular function
Evidence codes: IBA biological aspect of ancestor; IEA electronic annotation; ISS sequence or structural similarity

Genes annotated directly (3):
- SETD3 (SET domain containing 3, actin N3(tau)-histidine methyltransferase): enables, IBA
- SMYD2 (SET and MYND domain containing 2): enables, IEA; ISS
- EEF2KMT (eukaryotic elongation factor 2 lysine methyltransferase): enables, IBA

Genes annotated directly: enables, IBA; IEA (8):
CSKMT, EEF1AKMT2, EEF1AKMT4, METTL13, ETFBKMT, VCPKMT, METTL21A, EEF1AKMT3

Genes annotated directly: enables, IEA (9):
ASH1L, EHMT1, EHMT2, KMT5A, LOC100514009, METTL21C, METTL22, SETD2, SETD4

Genes annotated directly: enables, IEA; IBA (5):
ANTKMT, ATPSCKMT, EEF1AKMT1, SETD6, SETD7

Further genes annotated to more specific terms (32):
- CAMKMT
- DOT1L (DOT1 like histone lysine methyltransferase)
- EZH1 (enhancer of zeste 1 polycomb repressive complex 2 subunit)
- EZH2 (enhancer of zeste 2 polycomb repressive complex 2 subunit)
- HEMK2 (HemK methyltransferase 2, ETF1 glutamine and histone H4 lysine)
- JARID2 (jumonji and AT-rich interaction domain containing 2)
- KMT2A (lysine methyltransferase 2A)
- KMT2B (lysine methyltransferase 2B)
- KMT2C (lysine methyltransferase 2C)
- KMT5B (lysine methyltransferase 5B)
- KMT5C (lysine methyltransferase 5C)
- NSD1 (nuclear receptor binding SET domain protein 1)
- NSD2 (nuclear receptor binding SET domain protein 2)
- NSD3 (nuclear receptor binding SET domain protein 3)
- PRDM16 (PR/SET domain 16)
- PRDM2 (PR/SET domain 2)
- PRDM6 (PR/SET domain 6)
- PRDM7 (PR/SET domain 7)
- PRDM8 (PR/SET domain 8)
- SETBP1 (SET binding protein 1)
- SETD1A (SET domain containing 1A, histone lysine methyltransferase)
- SETD1B (SET domain containing 1B, histone lysine methyltransferase)
- SETD5 (SET domain containing 5)
- SETDB1 (SET domain bifurcated histone lysine methyltransferase 1)
- SETDB2 (SET domain bifurcated histone lysine methyltransferase 2)
- SMYD1 (SET and MYND domain containing 1)
- SMYD3 (SET and MYND domain containing 3)
- SMYD5 (SMYD family member 5)
- SUV39H1 (SUV39H1 histone lysine methyltransferase)
- SUV39H2 (SUV39H2 histone lysine methyltransferase)
- TP53BP1 (tumor protein p53 binding protein 1)
- ZNF605 (zinc finger protein 605)

GO term: protein-lysine N-methyltransferase activity
Catalysis of the transfer of a methyl group from S-adenosyl-L-methionine to the epsilon-amino group of a lysine residue in a protein substrate.
Identifier: GO:0016279
Synonyms: protein (lysine) methyltransferase activity; protein lysine methylase activity
Parent terms: is a protein methyltransferase activity; is a lysine N-methyltransferase activity
Child terms with annotated genes: calmodulin-lysine N-methyltransferase activity (1); histone H3K79 methyltransferase activity (1); histone H4K20 methyltransferase activity (7); histone H3K4 methyltransferase activity (16); histone H3K9 methyltransferase activity (11); histone H3K36 methyltransferase activity (12); histone H3K27 methyltransferase activity (5); histone H3K56 methyltransferase activity (1); histone H4K12 methyltransferase activity (1)
